X-linked keratosis follicularis spinulosa decalvans
Homo sapiens, Rat Genome Database disease ontology annotations

A keratosis follicularis spinulosa decalvans that has material basis in mutation in the MBTPS2 gene.

Identifier: DOID:0080754
Synonyms: keratosis follicularis spinulosa decalvans cum ophiasi; KFSDX
Parent terms: is a X-linked recessive disease; is a keratosis follicularis spinulosa decalvans
Evidence codes: EXP inferred from experiment; IAGP association of genotype and phenotype

Genes annotated directly (1):
- MBTPS2 (membrane bound transcription factor peptidase, site 2): EXP from CTD; IAGP from OMIM; IAGP from ClinVar PMID:20672378; 1 more
